Organism: Homo sapiens
Source: Harmonizome dataset GO Biological Process Annotations
Set type: biological process
Association: gene-biological process associations from curated gene annotations
Measurement: association by literature curation

Genes (2):
MYOD1, BCL9

Set: myotube differentiation involved in skeletal muscle regeneration
The process in which a relatively unspecialized cell acquires specialized features of a myotube cell. Myotube differentiation starts with myoblast fusion and the appearance of specific cell markers (this is the cell development step). Then individual myotubes can fuse to form bigger myotubes and start to contract. This process occurs as part of the process of skeletal muscle regeneration. Myotubes are multinucleated cells that are formed when proliferating myoblasts exit the cell cycle, differentiate and fuse. (Gene Ontology, GO_0014908)
Link: http://amigo.geneontology.org/amigo/term/GO:0014908
